# regulation of cellular catabolic process (GO:0031329)

Organism: Caenorhabditis elegans
Source: WormEnrichr library GO Biological Process AutoRIF
Set type: genes linked to the term through PubMed papers that mention both

Genes (53):
act-2 akt-1 alkb-8 anmt-1 catp-6 ceh-18 clec-160 daf-16 dat-1 djr-1.1 dlk-1 dop-1 egl-43 egl-45 elt-2 flr-4 gbb-2 gld-1 glh-1 glo-3 glr-1 him-6 hlh-30 idhg-1 ifg-1
inx-1 lag-2 lig-4 lin-12 lin-3 lin-32 mdt-28 mec-4 mes-1 nhr-1 nhr-25 nhr-67 nhr-8 nprl-2 ogt-1 osm-11 pdr-1 rho-1 rpt-6 sgk-1 skn-1 smo-1 ssu-1 sup-26 ulp-1
unc-13 unc-3 xpf-1
